release of sequestered calcium ion into cytosol by sarcoplasmic reticulum (GO:0014808)
Homo sapiens, miEAA, GO Annotations indirect mature

microRNAs (58):
hsa-let-7c-5p, hsa-miR-1237-3p, hsa-miR-124-3p, hsa-miR-1248, hsa-miR-1305, hsa-miR-148b-3p, hsa-miR-17-5p, hsa-miR-203a-3p, hsa-miR-204-5p, hsa-miR-211-5p, hsa-miR-223-3p, hsa-miR-24-3p, hsa-miR-25-3p, hsa-miR-26b-5p, hsa-miR-3182, hsa-miR-3183, hsa-miR-335-3p, hsa-miR-335-5p, hsa-miR-34a-5p, hsa-miR-3606-3p, hsa-miR-367-5p, hsa-miR-3974, hsa-miR-4287, hsa-miR-4469, hsa-miR-4639-3p,
hsa-miR-4685-3p, hsa-miR-4723-3p, hsa-miR-4761-5p, hsa-miR-491-3p, hsa-miR-498-5p, hsa-miR-5008-3p, hsa-miR-501-3p, hsa-miR-502-3p, hsa-miR-510-3p, hsa-miR-513a-3p, hsa-miR-513c-3p, hsa-miR-5193, hsa-miR-548ac, hsa-miR-548bb-3p, hsa-miR-548d-3p, hsa-miR-548h-3p, hsa-miR-548z, hsa-miR-561-5p, hsa-miR-660-3p, hsa-miR-6737-3p, hsa-miR-6769b-3p, hsa-miR-6800-3p, hsa-miR-6817-3p, hsa-miR-6832-3p, hsa-miR-6845-3p,
hsa-miR-6867-3p, hsa-miR-6868-3p, hsa-miR-6873-3p, hsa-miR-6889-3p, hsa-miR-7110-3p, hsa-miR-7113-3p, hsa-miR-7157-3p, hsa-miR-7703
